ZNF497 (zinc finger protein 497)
Homo sapiens, ChEA3 tissue library, breast

Content: genes co-expressed with the factor in samples of this tissue

Co-expressed genes (300):
MZF1, ZNF446, ATG4B, ZBTB48, P4HTM, PIGQ, TSC2, SPPL2B, SH3GLB2, TELO2, WDR6, MAPK8IP3, AP1G2, APBB3, DMPK, FAAH, SGSM2, HEXD, WASH2P, ZNF646, PTOV1, IDUA, RHOT2, NOXA1, TSPOAP1,
LMF1, ACAP3, MYO15B, PNKP, ZNF324, D2HGDH, SIX5, CLUHP3, MYL5, BRF1, MIB2, NEIL1, CDAN1, SLC25A29, PIDD1, WBP1, RAB11FIP3, CTD-2583A14.11, TMEM86B, JMJD7-PLA2G4B, NPDC1, CLCN7, PPP1R37, RABEP2, METTL25B,
WDR90, FAAP100, CNKSR1, LRRC56, DNASE1L2, MAMDC4, PNPLA7, CFAP410, RHPN1, TNK2, SCNN1D, SNRNP70, TTLL3, TNFRSF14, TEPSIN, CAPN10, PLEKHH3, TAF1C, HSF4, PRR36, ANAPC2, AKAP8L, ASB16, RTEL1-TNFRSF6B, PPP1R16A,
KMT5C, FBXO46, KDM4B, NECAB3, FCSK, TMEM175, ZNF862, SLC26A1, CACFD1, PPP1R12C, ZNF213, RP11-514P8.6, ARFGAP1, SNAPC4, TNRC18, GGA1, MAU2, PLA2G6, WASH3P, NUMA1, FBXL8, PILRB, C1orf159, INTS11, ZNF205,
RNF31, SH3GL1P3, TMC4, BRAT1, LIME1, MAN2C1, CRIPAK, MED25, RHBDF1, FASTK, PACS2, STK36, AMDHD2, LMNTD2, WDR24, POLRMT, PHF1, RFX1, ZNF444, LRCH4, TUBGCP6, SLC49A3, PLA2G4B, CPLX1, SPRN,
CICP14, IRF3, CAMSAP3, DNM2, DTX3, PLXNB1, PRRT2, ENGASE, ANKRD13D, DGKQ, ACBD4, DPP7, SSPOP, ROGDI, ADAMTS13, TMEM259, VPS9D1, ZFTRAF1, EHMT2, PKD1, RAB40C, POLM, CRACR2B, ZNF692, ZNF324B,
TNRC6C, VARS2, ARHGAP33, VILL, AC093838.4, E4F1, WASH6P, CYBC1, CPT1B, LTBP3, CHKB-CPT1B, ZFPM1, HDAC10, PLEKHM1P1, ASPSCR1, MGRN1, PHYKPL, IFT140, TRMT2A, SYMPK, PRR12, ZNF784, FZR1, AGAP6, OBSL1,
CLASRP, WDR13, TBC1D10B, FHIP2B, NEURL4, FAM193B, TECPR1, GAA, FIZ1, INTS1, RBBP8NL, PKD1P6, DHX34, GIGYF1, RP4-800G7.2, B4GALNT4, DENND6B, SHC2, EME2, C20orf204, GRAMD1A, ZMIZ2, KMT2B, HDHD3, ECHDC2,
NISCH, SACK1E, PCED1A, NME3, ZNF467, HOOK2, RP4-583P15.15, ZSCAN18, RFNG, ARHGEF16, AGAP4, TAFAZZIN, NPEPL1, ZNF316, REXO1, ARMC5, AC138969.4, AGAP5, TYK2, PAK4, KIF12, CCDC154, INTS3, ATP13A1, PRR22,
ANO8, FCHSD1, DIPK1B, SIGIRR, MXD4, OGFOD3, TBC1D17, HDAC7, ATAD3B, CROCC, POLL, BTBD2, ZNF837, DRC3, MMP25, AGER, SYNE4, WASH7P, FAHD2CP, ALDH16A1, ZNF865, EPS8L1, MMP17, KCTD13, RUSF1,
MAPT, MROH1, NPRL3, CSAD, WASHC1, LCAT, ABHD17A, ZC3H3, RASSF7, CRIP2, PIP5K1C, AKAP17A, RP11-274B21.3, UBALD1, AGAP9, FUZ, ARVCF, ADGRL1, TP53I13, CTBP1, NPIPA1, CUL9, DRC4, RGL2, PAQR6,
MST1, USP20, BICDL2, TMEM8B, PROB1, IQCN, ZNF276, LAMA5, TLE2, CABIN1, PELP1, EVL, FLYWCH1, RP11-1212A22.4, SLC12A9, RP11-1212A22.1, GLI4, CCDC57, CDK10, SPOUT1, DUS1L, SLC27A1, TOM1L2, MICALL2, HGS
